zonal layer of SC
Mus musculus (genes given as human orthologs), Harmonizome dataset Allen Brain Atlas Adult Mouse Brain Tissue Gene Expression Profiles

Set type: tissue
Association: gene-tissue associations by differential expression of gene across tissues
Measurement: gene expression by in situ hybridization

High expression (371):
CPLX3, STX3, ELMOD2, MEI4, DYDC1, TCEAL7, CDK2, OTUB2, GDF15, LAMC2, PIGC, NHERF4, MADD, UBQLN2, CA5B, KRT36, HAUS7, MGRN1, RUMY1, ZNF558, DEPDC1, CDC25B, PRSS27, INPP5D, GALE,
RNF144A, SEPHS1, TES, MYBL1, PRELID2, OR9A2, SMC4, FAT4, FANCB, PSMB11, DLX4, LOC102723903, FBXL7, HVCN1, EDEM2, MAGEB18, KCND1, ANGPT4, HEMK1, HNRNPU, NEDD9, SOX14, TBX22, TRAPPC12, SEMA4C,
OR1L6, RNF212, CIITA, C2CD4C, CIDEA, ALAS2, DIO1, LITAF, OR3A3, IGFALS, TNFRSF13C, OR1B1, IGFBP1, TIPE1, B3GNT4, FNDC4, NPM3, PRSS38, SHLD1, SYCP2, TNFRSF11A, MEI1, SAMD11, PLGRKT, ANKK1,
TEX11, YIPF7, TWIST2, TOX, PCCA, HNF4G, MYOCD, KAT2B, H1-6, MINPP1, SHBG, CATSPERD, VTI1A, CXCL2, PARP12, S100A8, OR10P1, MMP2, FABP6, MRGPRX3, PARM1, CYTH4, POLR2H, CORT, POU3F2,
ADAM28, FAAP24, CDKN2AIP, KRTAP15-1, SMARCA4, ATP6V0E2, ZNF569, THBD, CCDC178, PAWR, DDO, MSS51, NUDT16L1, PCMTD2, CDCA3, C4orf36, SLITRK1, TOE1, ZCCHC24, WDR73, TMEM44, ZNF260, TMEM81, TENT4B, RGS13,
SHARPIN, TSLIG3A, NDEL1, BCLAF3, ANTXR1, VSIG1, SLC22A6, EID1, OR4N5, NHEJ1, NOTCH3, SLC14A2, SMAD6, PRCP, BRI3, NOP53, ZNF471, FREM2, VEZF1, PRKAG3, PIM3, DKK3, SP1, DENND5B, SLC27A3,
USP51, MIB2, SOX17, ZMIZ2, ZFPM2, BRIX1, TRHDE, HLF, KIAA0040, TGS1, PYGM, FXN, CXXC4, MMP14, PLCD3, MAF1, OR4Q3, YES1, KRT39, CRYZL1, ADAP2, IL38, PSMC3IP, ADCY8, SIX5,
KDM4D, ZBTB16, CASQ1, CERCAM, OR2V2, LAS1L, MAN2C1, MRPS17, MAFF, IFT140, AMHR2, POLR2C, CCDC38, PSD3, STON1, CECR2, SYT1, FANCC, RHOBTB2, CSPG5, TLCD2, KLB, GNB1L, TRIM6-TRIM34, CNNM1,
TBC1D30, DMRT2, SLC12A5, KLHL28, KLRG2, SPATA2, FGF8, TGM4, PLA2G2E, PAK4, FAM167B, OR56A4, TOP2B, OR6N1, NDST3, ELP5, KHDRBS2, GORASP1, KRT31, NPNT, RDM1, NMI, KLF15, EIF2B1, MST1R,
ANKRD42, PNLIP, POLR3G, ZFP41, POU2F3, BTLA, CD3G, MS4A3, STAG2, LHX9, DEPDC1B, TNFRSF14, LYZ, CXADR, CXCL14, PDE3A, NAA50, TKTL2, RMDN1, ARHGAP29, MATR3, MYOC, UBL4B, SCN1B, MAMDC2,
FPGT, MAN2A1, FLVCR1, SFTPA1, LMF1, LRRC3C, SUN1, SH2D4A, HLA-A, PKHD1L1, BHLHE40, CEMIP, GALNT14, RPTOR, TMEM221, PAPLN, BCLAF1, UBE2D1, PRSS58, LOC101928761, CELSR1, C17orf75, UBE2T, SH2D3C, TIPRL,
NR2C2, PLA2G1B, MARCHF9, ZBTB35, ARHGEF39, CCIN, TCP11X2, PABPC4L, DPP3, CASP8, CCND3, TRMT9B, RNF141, CLCN2, STRN4, PIAS2, RAD23B, DKKL1, GPR161, PGAM5, SPECC1L, CAVIN1, C1S, SLC6A12, CLU,
SPAG5, ASAP1, PREX2, SLC10A3, BORCS6, SYTL2, SWSAP1, SLC26A9, SACK1F, SIRT1, NOB1, GABRR1, LRG1, ZNF780B, UQCRQ, ID3, FCGBP, SEC61B, SLMAP, OR8H1, ARRDC5, MYBPHL, IQCF5, PCDHA7, CRYGD,
NUDT19, MLIP, MYO1E, INTS13, NSD3, SLC7A11, NEUROD6, ASTL, PLA2G4B, TRIM23, DCPS, UBL7, PCDHA9, ATP12A, TXNDC16, PRND, ADIPOR1, GLMN, NOC4L, C9orf85, KBTBD4, UACA, CLPP, INTS12, PCDHGA6,
TAF2, GRK1, ITM2A, RAB11FIP4, C8orf74, PRG2, ZBTB7A, WASF3, MMP10, SEMA4B, FPR2, PTPN13, RIPK1, ZC4H2, ZNF846, GARIN5B, KLHL27, FYB2, FCER2, ATP7B, OR2AG1

Low expression (624):
IFT52, SUV39H2, DNAJA4, SFRP2, RBM11, HAUS8, LRRIQ4, ENO4, USP16, SNX8, AKAP8, UBXN11, SPRYD4, HLCS, TTC12, AGFG2, ZNF595, FOXI1, GMPS, APOL6, MKRN1, MEP1A, EMC6, MEPE, COL4A2,
ABCD4, ASCC3, WDSUB1, HACD1, BID, AQP5, GLS, MAPKAP1, WDHD1, TPP2, DPM3, L2HGDH, TBXAS1, PAICS, MRPL32, IPO13, SLC4A8, KATNBL1, NAPEPLD, ZFAND5, GPR45, PHOSPHO2, KRTCAP2, VPS54, FHAD1,
GLO1, GPR84, C19orf47, UBE2G2, GNAZ, ZKSCAN8, EPS15L1, CHCHD5, CCDC137, FAM162A, COMTD1, NAA16, DHRS7, SRBD1, DDAH2, VPS16, GOLGA4, MRPS28, ZC3H8, DPH7, ACADS, ZNF488, CIAO2A, ADAMTS19, CRTC2,
TMA16, GPR65, COX4I2, ZXDC, SCRIB, FGF19, TOP3B, ZNF654, SNRNP27, CFAP68, PEX14, KLHL15, FOXB1, ZBTB48, P3H1, SLC41A3, ACVR1C, KCNJ13, G3BP1, CLDN8, PTGR2, PTGER2, CRB1, PRR15L, LRMDA,
TMEM186, WNT3, SMG5, APH1A, E4F1, PGLYRP2, FASTKD4, IFT70A, EMG1, JMJD8, NDUFAF1, GLB1L2, CISD2, MREG, TMLHE, WNT7B, WIPF1, ASCC2, RADIL, EDAR, IRF6, CDHR3, WNT4, ALK, RABL2A,
SGPP1, DYNLT4, ODF2L, GGT1, TMEM39B, NELFE, SLC33A1, PPCS, BNIP1, PRELID3B, FBLN7, RCC1L, HCRT, POLR3E, BFAR, USP48, MED8, SLC40A1, TMEM101, TEX261, UNC119, KIF12, LIG1, CORIN, MARCO,
GPHN, CCL19, BACE2, DNASE1L3, DYRK1A, APOM, LDHD, POLR2B, SYT6, ELF2, PARD6G, AADAC, AIMP2, MCTP1, MAP2K3, RTP1, SERPINB13, PLCH1, OSGIN1, SPRY1, HAUS4, LMX1B, NLRP5, ZFAND2B, SELL,
B3GNT8, SYCE1, CDKAL1, USO1, SEMA5B, C3orf52, POC5, IL15RA, PPP2R2B, CD8B, NT5DC2, GNPNAT1, ZNF691, LGALS8, CDA, GTF2H2, NUDT1, VSX2, IMPA2, EIF4EBP2, COL4A4, ERCC4, BHLHA15, TM7SF3, MRPS23,
CLPTM1L, AMDHD2, CBY3, RALA, GASK1A, NBR1, MELTF, TIMM17A, HGFAC, BUB1, MAP6, NEU4, DENND10, MGAT4A, PCDH17, RUNX1, HDC, BCL2L12, IL4, DLL1, VPS72, DPEP1, FAM111A, RAF1, GREM2,
NFE2L2, RNF138, RPL18A, PLBD1, TFPT, GDAP2, XRCC6, HEPACAM, FAM149B1, TSPAN4, ING5, SYT4, APOC2, ZFP42, CAPZA1, TMEM248, DNAJC16, MRPL46, ADAM11, DLK1, POPDC3, NSUN4, CXCL10, WIF1, PSTPIP2,
AURKB, YTHDF2, WDR18, AP1AR, FABP5, SLC26A8, SAMD4B, KCTD9, CPSF3, CRABP1, JKAMP, MLF1, ACACB, SMYD3, FAHD1, AQP9, SOX5, VAT1, MIOX, EPB42, BAHCC1, PCMTD1, ISLR2, DKK4, TRPC4AP,
ATG2A, NOL11, CDCA7, FGL1, PFDN1, OSTC, THUMPD1, CNGA2, COPB2, METTL6, NUDT21, CNOT1, BBOX1, GRPEL2, SLC13A1, GLYAT, MVD, GTF3C2, SLC22A24, ZNF764, AQP11, PAX8, ZBTB7C, ZNF521, DBH,
DERA, NFKBIE, SNX22, NSMCE1, HTR7, TCF21, SCAND1, RWDD2B, ABCA7, EPX, TMEM9B, CLK2, SLC25A35, NCSTN, DCBLD1, HDAC6, FOXD3, BARD1, ZNF226, ABHD5, TUBB4A, DPH6, SERPINA3, WDR43, ZNF394,
CDKN2D, UCMA, FBXL4, LIAS, RNF128, IFRD2, RIN2, GSR, CHST9, MRPS2, OS9, NRTN, LMO7, MYCL, RPS13, OOEP, PFDN2, SOX11, HSD3B7, SLC2A4, RPP21, RNF224, PCYT1B, NEDD1, CKAP2,
G6PC1, COQ8B, NSUN5, DNAH10, LTO1, MORC3, LYZL1, HPSE2, MAGEB5, A1BG, TMCC3, VWA3A, ZNF410, TXNDC15, GTF3C5, CDC42EP1, ZNF362, PNPO, EMP1, CCL28, CCDC181, TMTC2, ST6GALNAC4, DCAF5, CD300LB,
SLC10A4, ZDHHC13, GNMT, CMTM7, PLET1, RBBP6, LCMT1, CDC34, LARP1, TP53INP1, LSM2, ADI1, ZBED5, LRRC43, ENKD1, FZD4, GALR2, INTS1, SLC36A4, EXOC6, DNAJC19, YBX1, TNK1, NKAIN2, STK4,
TRHR, MZF1, FRMD4A, MARVELD2, IL1A, SBSN, ORAI1, TNFSF8, CLIC5, ACCS, INO80C, NGFR, VPREB3, GPR101, EPS8L3, IKZF3, FETUB, C2orf68, LOC81691, CGRRF1, RCC1, LAT, MNX1, ALDH16A1, RCSD1,
DPYSL4, NDRG4, DHRS11, GBP3, CDC25A, AKR1B10, GHRL, HPS4, DBNL, ZAN, SLC16A8, MICU3, FTSJ3, TCAIM, ARMC7, RDH12, DNAJB4, MRPS22, ERICH6, TRAPPC2L, TAF1D, DPEP3, RPS6KB1, ABRAXAS2, AIF1L,
GPX7, CDC42EP5, ANKMY2, ADAM7, PAPSS2, ZNF551, SLC29A1, KARS1, MRPS12, KTI12, VCP, SLC5A2, KCTD10, SMIM8, TRAF3IP2, SLC38A9, CEP68, INTS3, GTF3C6, PLIN1, FAM221A, ESR1, SPATA7, HEBP2, TAS2R42,
TBC1D14, CLDN9, TRIM27, NEGR1, DHX40, MDC1, GSTZ1, CD163, P4HA2, ADRM1, PIP5K1B, DGKQ, INTS2, TCTA, RANBP10, NIPAL4, CACNG1, NCAPG2, AURKC, TCIM, MCRS1, ATP5PF, TMED4, TRMT10C, DMBX1,
RNF185, PRPSAP1, ATG4A, GLMP, FBXO8, GET1, PTTG1IP, STK10, ANO4, CRAT, ARHGEF16, SLC45A3, PTPN18, HAX1, ADAM2, GNPDA1, UGT2B28, AKNAD1, HSD17B2, BBS7, EARS2, BNIPL, SYNCRIP, LDLRAP1, SMC5,
MICAL2, KGD4, CDK20, ZNRF2, PARN, RCHY1, CS, CST5, GFRA3, VPS37A, RAB44, SLC6A3, HARS1, ABRACL, SRMS, WNT8B, CALN1, ITGAE, MOGAT2, PARP9, TYR, STEAP1, MEF2B, SLC6A6, COPA,
MBTD1, GPR35, SEC16B, SLC39A9, KCNG2, MRPL52, MAPRE1, CFAP418, FAAP100, ATP5PB, MSLN, WIZ, PEX2, CDH16, NADSYN1, RIOX2, LSS, SLC17A8, CDH15, ANKRD28, C1QBP, HMG20B, SMYD4, ZSCAN20, AKTIP,
ODAD3, RNF139, DDX19B, AHCY, CDRT4, SH3BP5, PLPP4, ADCY5, KLHL26, PAX9, CXCL16, THOC3, CDC42BPG, POLR3C, SBNO1, PCDHB14, C1orf56, DCAF10, CACNG4, SNX20, LRCH1, CFB, ZC2HC1C, PGM1, NEIL2,
FKBP14, PCDHB5, MAPK15, UPP2, PRSS23, FRG1, POFUT2, ELOF1, TTLL12, ZSCAN21, ACOXL, OLFML2B, EIF4ENIF1, KDELR2, ODAD2, DNAAF2, VARS2, HCRTR1, LMAN2L, ADAT1, FZR1, SSR4, TRIM25, PRSS56
